Retrosplenial area, dorsal part, layer 5
Mus musculus, Enrichr library Allen Brain Atlas

Set type: genes expressed above or below the brain average in a brain structure
Resource: http://www.brain-map.org/

Up-regulated or higher (301):
Actl9, Acyp1, Adamts9, Afap1l1, Aifm3, AKR1C4, Alas2, Alkbh7, Alx3, Angpt4, Apba3, Arhgap32, Armcx3, Arnt, Atoh8, Atp1a1, Aurkb, B3gnt7, Bet1l, Bhlhe40, Bmx, Bsdc1, Btn2a2, C15ORF39, C17ORF53,
C17ORF59, C17ORF75, C20ORF173, C2ORF44, C2ORF49, C5ORF63, Ca5a, Cadm2, Capn13, Casp8, Casq1, Cc2d1b, Ccdc18, Ccdc92, Cd3g, Cdc25b, Cdc37l1, Cdh12, Cdk15, Cdkn1a, Cds1, Cebpe, Chd1l, Chrng, Cldn16,
Clec5a, Clu, Ccr4, Cox18, Cpne8, Crbn, Creg2, Csrnp3, Ctnna2, Cxadr, CYP2C8, CYP4F2, Cys1, Dach2, Dennd5b, Hrh2, Dkk3, Dscc1, Dsg3, Dusp3, Dusp6, Dusp7, Dvl2, Ebi3, Eif2s2,
Elovl2, Epor, Erg, Eya4, Fadd, Fam151b, Fam167b, Fam3b, Fam76a, Fancc, Fanci, Fbxl12, Fbxo41, Fermt2, Fgd5, Fgf6, Fgf8, Fgf9, Fhip1b, Flrt1, Foxf2, Frs2, Fyb1, Fyb2, Gadd45b,
Gal3st2, Gatad2b, Gba2, Gins2, Gipc2, Gml, Gnb1l, Gpat3, Gpr33, Gtpbp6, Hcfc2, Hemk1, Hip1r, Hnf1a, Hoxb1, Hoxb6, Hoxc12, Hspbp1, Htatip2, Ifrd1, Igsf9, Igsf9b, Il20ra, Impdh1, Ing2,
Insm2, Ints12, Iqsec1, Kcnh5, Kcnq5, Khsrp, KIAA1462, Klhl32, Kremen2, Lactb2, Lamc2, Ldb1, Ldb2, Lims2, Lingo2, Lmf1, LOC102723903, Lratd2, Lrrk1, Lsm11, Maf1, Mei4, Minpp1, Mmgt1, Mrps34,
Mst1r, Mtus2, Mylk3, Naf1, Naif1, Nat8, Ncf4, Ndst3, Ndufa12, Ndufaf4, Nectin2, Nemp1, Net1, Neurog1, Nfix, Nherf4, Nlgn1, Nlk, Nlrc3, Arc, Npnt, Nrk, Nsd3, Nudt16l1, Nudt17,
Oasl2, Odam, Ooep, Or2ag1, Or4n5, Or6n1, Osbpl1a, Pak4, Pax2, Pcdh7, Pcsk1, Pdgfc, Pigc, Pik3c2g, Pim3, Pjvk, Pkn1, Pknox2, Pla2g2e, Pld1, Plpp7, Pofut4, Poli, Popdc2, Ppid,
Ppil1, Ppp1r27, Ppp1r3f, Ppy, Prag1, Prap1, Prnd, Prss50, Psd3, Psmc3ip, Ptpn11, Ptpn14, Ptpn23, Pygm, Rab11fip4, Rab33a, Rab39b, Rab6b, Rbpms, Rcor2, Rfx2, Rhoc, Rnf144a, Rnf186, Rock2,
Ros1, Rp1l1, Rps6kb2, Rptn, Satb1, Satb2, Cd36, Scnn1a, Sec11a, Septin1, Septin9, Sf3b1, Sgcz, Sh2d3c, Sharpin, Shisa5, Slc10a1, Slc10a5, Slc28a1, Slc34a2, Nat2, Slc41a2, Slc61a1, Smarca4, Smpdl3b,
Smyd5, Snx25, Socs3, Spag5, Spam1, Specc1l, Ssbp1, St6galnac3, Stard8, Sulf2, Sun1, Susd4, Sytl2, Taf2, Tbc1d30, Tes, Tgfbr1, Tinag, Tmem132d, Tmem151a, Tmem44, Tmem45b, Tmem59, Tmem8b, Tnfrsf11a,
Toe1, Tox, Triap1, Trim10, Trim31, TRIM6-TRIM34, Trit1, Ttc38, Ube2t, Ubl4b, Ubtd2, Wbp2, Wdr25, Wipf2, Wnt10a, Xcl1, Zbtb42, Zfp354c, Zfp37, Zfp593, Zfp647, Zfpm2, ZNF175, ZNF780A, ZNF91,
Zp2

Down-regulated or lower (300):
Abcd4, Abcg2, Abhd5, Ache, Aif1l, Aimp2, Akap8, Aldh16a1, Aldh18a1, Alg2, Ampd2, Anln, Hap1, Apoc2, Aqp4, Arhgap22, Arhgap24, Arhgap36, Arhgef10, Arid1a, Ascc3, Bnc1, Atg4a, Atp13a4, Axl,
Baiap3, Bbs7, Bcl2l12, C11ORF53, C14ORF37, C16ORF92, C17ORF70, C19ORF47, C1ORF85, C3ORF38, C5ORF45, C6ORF203, Cachd1, Cacng5, Calb2, Card9, Carhsp1, Catsper3, Ccdc137, Cct2, Cd4, Cd8b1, Cdx2, Cep170, Chad,
Chst2, Ciao1, Clcn5, Cmtm5, Cmtm7, Cmtm8, Cnn3, Cntd1, Col11a1, Col16a1, Col5a2, Col9a1, Comtd1, Copb2, Crb1, Ctnnbip1, CYP2J2, Cyp51, Daam2, Dach1, Dbi, Ddc, Dgka, Dhrs7, Dlk1,
Crp, Dmc1, Dpysl4, Dscam, Ece2, Ecel1, Ehd4, Eif2ak1, Eif6, Elovl5, Emilin2, Enox2, Entpd6, Eps15l1, Ercc8, Etaa1, Exosc3, F2r, Fa2h, Fah, Fasl, Fbxl4, Fdps, Fgb, Fgfr1,
Fgl2, Fhad1, Fkbp14, Fli1, Fnta, Foxi1, Gabrq, Gal, Gfap, Gimap8, Gjc3, Glis2, Glo1, Gltp, Gng11, Gpc3, Gpn3, Gpr171, Gpr45, Grb10, Gsn, Gtf2h2, Gtf3c5, Guca1b, Haus8,
Higd1b, Hinfp, Hspb8, Htr1b, Id4, Ift52, Inpp4b, Inpp5f, Irf1, Islr2, Itih5, Itpk1, Jkamp, Jund, Kcnk13, KIAA0895, Kif5b, Kifc1, Klhl5, Lama1, Ldhd, Lgals8, LGALS9B, Lig1, Lmo1,
Lrch1, Lrsam1, Lss, Mab21l1, Magel2, Maob, Gckr, Marchf2, Megf11, Metap1d, Mettl21a, Mgarp, MGC50722, Mmut, Mpnd, Mrps12, Mrps5, Mtx2, Mvk, Ncam1, Nde1, Necab2, Nrf1, Nfkbie, Nherf2,
Npc1, Nphs2, Nsfl1c, Nsun5, Nts, Nup37, Nup43, Nxph4, Odad2, Oprm1, Os9, Osgin1, P4ha2, Pak2, Panx3, Pag1, Pbx3, Pcdh17, Pcolce2, Pde6d, Pdgfrl, Peg10, Pfdn2, Pgm1, Pnpla6,
Poc5, Pofut2, Polr3e, Ppcs, Prelp, Prr18, Prr5l, Ptgr2, Pttg1ip, Qki, Rad9b, Radil, Rc3h1, Rcbtb2, Rec8, Ret, Rfk, Rftn1, Rgs10, Rhog, Rin2, Rnf138, Rnf151, Rnpc3, Rpl18a,
Rps13, Rps28, Rps6kl1, S100a16, S100b, Scg2, Sdc2, Sec24d, Selenop, Sema5a, Sema6a, Sema6d, Septin14, SERPINB1, Slc29a1, Slc36a4, Slc45a3, Slc4a4, Slc5a3, Slc6a11, Slc6a4, Slc6a9, Slc7a6os, Slc8a3, Sncaip,
Snx20, Snx22, Spag1, Sparc, Spry1, Srbd1, Sspo, Stat3, Syt4, Tanc1, Tbkbp1, Tbrg4, Me1, Tcta, Tead2, Th, Tmem101, Tmem125, Tmem147, Tmem171, Tmem176a, Tmem186, Tmem205, Tmem35a, Tmem63a,
Tmprss6, Tmx1, Tnk1, Lcp1, Tpo, Tppp3, Traf3ip3, Trappc2l, Trp53inp1, Tslp, Tspan4, Ttc12, Tulp4, UGT1A3, Usp54, Utp6, Vat1, Wdr18, Wtip, Zbtb20, Zdhhc20, Zfand5, Zfhx3, Zfp202, Znhit6
